Organism: Mus musculus
Source: singleCellBase
Tissue: Ovary

Markers, PMID 32759216 (2):
Col1a1 Nr2f2

Cell type: Mesenchymal cells, Ovary
Papers: Two distinct pathways of pregranulosa cell differentiation support follicle formation in the mouse ovary
